Disease: transient neonatal diabetes mellitus 1
Species: Xenopus tropicalis
Database: Alliance of Genome Resources disease annotations
Description: A transient neonatal diabetes mellitus that has material basis in overexpression of the paternal allele of the imprinted locus at chromosome 6q24, which contains only 2 expressed genes, PLAGL1 and HYMAI.
Identifier: DOID:0061173
Synonyms: 6q24-related diabetes mellitus; 6q24-related transient neonatal diabetes mellitus; 6q24-Tndm; TNDM1; TNDM type 1
Parent terms: is a transient neonatal diabetes mellitus
Evidence codes: IEA electronic annotation

Associated genes (5):
- LOC105945432 (oocyte zinc finger protein XlCOF7.1-like): implicated via orthology, IEA based on ZFP57 (Hsa)
- LOC108644779 (oocyte zinc finger protein XlCOF7.1-like): implicated via orthology, IEA based on ZFP57 (Hsa)
- LOC108645569 (gastrula zinc finger protein XlCGF53.1): implicated via orthology, IEA based on ZFP57 (Hsa)
- LOC116407560 (zinc finger protein OZF-like): implicated via orthology, IEA based on ZFP57 (Hsa)
- znf853 (zinc finger protein 853): implicated via orthology, IEA based on ZFP57 (Hsa)
